microRNA set: C12orf56
Species: Homo sapiens
Database: miEAA, miRTarBase mature

microRNAs (1):
hsa-miR-335-5p
